Antigen-presenting cell, Saliva
Homo sapiens, CellMarker 2.0

Cell Ontology: CL:0000145
Papers: Salivary dysbiosis in Sj gren's syndrome and a commensal-mediated immunomodulatory effect of salivary gland epithelial cells. NPJ biofilms and microbiomes 2021 (PMID 33707430)
Tissue: Saliva
Condition: normal

Marker genes (5):
- CD80 (CD80 molecule): experiment (PMID 33707430)
- CD83 (CD83 molecule): experiment (PMID 33707430)
- CD86 (CD86 molecule): experiment (PMID 33707430)
- HLA-ABC: experiment (PMID 33707430)
- HLA-DR: experiment (PMID 33707430)
